BDP1 (BDP1 general transcription factor IIIB subunit)
Homo sapiens, TFLink, small-scale evidence

Targets (3):
- MYC (MYC proto-oncogene, bHLH transcription factor): inferred by curator [TRRUST]; PMID 29087512, 12734418
- RB1 (RB transcriptional corepressor 1): inferred by curator [TRRUST]; PMID 29087512, 12734418
- TP53 (tumor protein p53): inferred by curator [TRRUST]; PMID 29087512, 12734418
